intestinal epithelial structure maintenance
Macaca mulatta, Gene Ontology annotations

A tissue homeostatic process required for the maintenance of the structure of the intestinal epithelium.

Identifier: GO:0060729
Synonyms: epithelial structure maintenance of intestine; maintenance of intestinal epithelium
Parent terms: is a maintenance of gastrointestinal epithelium
Aspect: biological process
Evidence codes: IEA electronic annotation; ISS sequence or structural similarity

Genes annotated directly (1):
- SOX9 (SRY-box transcription factor 9): involved in, ISS

Genes annotated directly: involved in, IEA (5):
HSPB1 IL10RA IL17A INAVA TLR4
